Body Weights and Measures
Homo sapiens, Harmonizome dataset dbGAP Gene-Trait Associations

Measurements of the height, weight, length, area, etc., of the human and animal body or its parts. (Experimental Factor Ontology, EFO_0004324)

Set type: trait
Association: gene-trait associations curated from genetic association studies
Measurement: genetic association by data aggregation from genome-wide association and other genetic association studies

Genes (87):
- ANKRD7 (ankyrin repeat domain 7)
- DLGAP1 (DLG associated protein 1)
- ZNF277 (zinc finger protein 277)
- SMIM23 (small integral membrane protein 23)
- RANBP3L (RAN binding protein 3 like)
- RFC1 (replication factor C subunit 1)
- VPS50 (VPS50 subunit of EARP/GARPII complex)
- B3GALT2 (beta-1,3-galactosyltransferase 2)
- CDC73 (cell division cycle 73)
- ITPK1 (inositol-tetrakisphosphate 1-kinase)
- CNTN6 (contactin 6)
- LMNTD1 (lamin tail domain containing 1)
- PPP1R12A (protein phosphatase 1 regulatory subunit 12A)
- ARVCF (ARVCF delta catenin family member)
- FUT9 (fucosyltransferase 9)
- CADPS (calcium dependent secretion activator)
- RAB28 (RAB28, member RAS oncogene family)
- TENT5D (terminal nucleotidyltransferase 5D)
- NR1H4 (nuclear receptor subfamily 1 group H member 4)
- GDAP1 (ganglioside induced differentiation associated protein 1)
- HLA-B (major histocompatibility complex, class I, B)
- CDH13 (cadherin 13)
- UFD1 (ubiquitin recognition factor in ER associated degradation 1)
- LMTK2 (lemur tail kinase 2)
- TGFA (transforming growth factor alpha)
- UNC5D (unc-5 netrin receptor D)
- AVEN (apoptosis and caspase activation inhibitor)
- PCDH15 (protocadherin related 15)
- TEX15 (testis expressed 15, meiosis and synapsis associated)
- KHDRBS2 (KH RNA binding domain containing, signal transduction associated 2)
- CAMSAP1 (calmodulin regulated spectrin associated protein 1)
- ELP4 (elongator acetyltransferase complex subunit 4)
- CREBBP (CREB binding lysine acetyltransferase)
- RASGRF2 (Ras protein specific guanine nucleotide releasing factor 2)
- CELF6 (CUGBP Elav-like family member 6)
- EXOC4 (exocyst complex component 4)
- MEGF10 (multiple EGF like domains 10)
- SOBP (sine oculis binding protein homolog)
- PIK3C2B (phosphatidylinositol-4-phosphate 3-kinase catalytic subunit type 2 beta)
- RFC3 (replication factor C subunit 3)
- ANKRD13A (ankyrin repeat domain 13A)
- SLC12A2 (solute carrier family 12 member 2)
- GCSH (glycine cleavage system protein H)
- ZEB1 (zinc finger E-box binding homeobox 1)
- MACROH2A2 (macroH2A.2 histone)
- OR2AF1P (olfactory receptor family 2 subfamily AF member 1 pseudogene)
- MECOM (MDS1 and EVI1 complex locus)
- TMEM225B (transmembrane protein 225B)
- ARK2C (arkadia (RNF111) C-terminal like ring finger ubiquitin ligase 2C)
- CHRM2 (cholinergic receptor muscarinic 2)
- ZDHHC15 (zDHHC palmitoyltransferase 15)
- ADD1 (adducin 1)
- ANKS1B (ankyrin repeat and sterile alpha motif domain containing 1B)
- SHOC1 (shortage in chiasmata 1)
- PPP2R3C (protein phosphatase 2 regulatory subunit B''gamma)
- PPM1H (protein phosphatase, Mg2+/Mn2+ dependent 1H)
- CENPM (centromere protein M)
- AMPH (amphiphysin)
- DRP2 (dystrophin related protein 2)
- GUCY1A2 (guanylate cyclase 1 soluble subunit alpha 2)
- GLIS3 (GLIS family zinc finger 3)
- SLC35B4 (solute carrier family 35 member B4)
- MYBL1 (MYB proto-oncogene like 1)
- TRHDE (thyrotropin releasing hormone degrading enzyme)
- ERBB4 (erb-b2 receptor tyrosine kinase 4)
- CYFIP2 (cytoplasmic FMR1 interacting protein 2)
- TBC1D1 (TBC1 domain family member 1)
- TMEM225 (transmembrane protein 225)
- NEIL3 (nei like DNA glycosylase 3)
- GAD2 (glutamate decarboxylase 2)
- FAM177A1 (family with sequence similarity 177 member A1)
- PLPP1 (phospholipid phosphatase 1)
- NTN4 (netrin 4)
- EIF4G3 (eukaryotic translation initiation factor 4 gamma 3)
- AGBL1 (AGBL carboxypeptidase 1)
- PTTG2 (pituitary tumor-transforming 2)
- MAST4 (microtubule associated serine/threonine kinase family member 4)
- PTPRT (protein tyrosine phosphatase receptor type T)
- ATRNL1 (attractin like 1)
- TXNDC16 (thioredoxin domain containing 16)
- NXF2B (nuclear RNA export factor 2B)
- NXF2 (nuclear RNA export factor 2)
- ZFPM2 (zinc finger protein, FOG family member 2)
- GNAQ (G protein subunit alpha q)
- FBXL17 (F-box and leucine rich repeat protein 17)
- SLC35F1 (solute carrier family 35 member F1)
- ANKRD31 (ankyrin repeat domain 31)
